GO term: positive regulation of endocardial cushion to mesenchymal transition involved in heart valve formation
Species: Bos taurus
Database: Gene Ontology annotations
Description: Any process that activates or increases the frequency, rate or extent of endocardial cushion to mesenchymal transition involved in heart valve formation.
Identifier: GO:2000802
Synonyms: positive regulation of endocardial cushion to mesenchymal transition involved in valve formation
Parent terms: is a positive regulation of endocardial cushion to mesenchymal transition; is a regulation of endocardial cushion to mesenchymal transition involved in heart valve formation
Regulates: positively regulates endocardial cushion to mesenchymal transition involved in heart valve formation
Aspect: biological process
Evidence codes: IEA electronic annotation

Genes annotated directly (1):
- TWIST1 (twist family bHLH transcription factor 1): involved in, IEA
